# FN III

Organism: Homo sapiens
Source: Enrichr library Pfam InterPro Domains
Set type: genes whose proteins contain a domain or belong to a family
Resource: ftp://ftp.ebi.ac.uk/pub/databases/interpro/

Genes (151):
USH2A TNN FSD2 EPHA6 IGSF22 PRTG NPHS1 PTPRZ1 EBI3 ROS1 EPHA8 SORL1 EPHB4 HCFC1 TSPOAP1 FANK1 TRIM42 LRIT1 LRFN3 ANOS1 PTPRJ TRIM9 CSF2RB TTN SNED1
TRIM46 FSD1 FNDC3A DCC IL6R MYOM3 ASTN2 NCAM2 LRRN4 CSF3R OBSCN EPHA5 TIE1 IFNGR2 OSMR ROBO2 ROBO1 CMYA5 EPHA10 PTPRT VASN TRIM67 INSRR MYLK IGSF9B
COL12A1 BOC FNDC1 LRFN1 CRLF1 LRRN1 FNDC8 IL27RA EPHB1 MYBPHL IL12RB2 EPHB3 LRFN5 IPR003961 CNTN3 MID1 ABI3BP NRCAM IL7R FNDC7 CNTN6 EPHA2 EPHA3 NCAM1 CNTN5
NEO1 IL31RA FLRT1 CNTN1 COL7A1 IL6ST PTPRD PTPRF EPHB6 PHYHIP PTPRH IL23R EPHA4 CHL1 MYBPC1 KALRN PTPRO MPL DSCAML1 IGFN1 COL14A1 FNDC5 CDON CNTFR PTPRB
IL12RB1 LRRN4CL TNR NFASC CNTN4 MYBPH LRRN3 IGF1R ITGB4 IL12B L1CAM FLRT2 MID2 EPOR MERTK HCFC2 CNTN2 IL20RB PRLR LRFN4 TNXB TYRO3 ROBO3 TRIM36 EGFLAM
FLRT3 GHR LRFN2 PHYHIPL DSCAM FNDC3B EPHA7 PTPRK LIFR EPHA1 EPHB2 IGDCC4 ROBO4 VWA1 IGDCC3 UMODL1 IGSF9 CRLF3 PTPRM RIMBP2 FN1 PTPRC FNDC4 IL11RA LEPR
SDK1
